microRNA set: NLGN3
Species: Homo sapiens
Database: miEAA, miRTarBase mature

microRNAs (6):
hsa-miR-6867-5p, hsa-miR-122-5p, hsa-miR-574-5p, hsa-miR-4711-3p, hsa-miR-511-3p, hsa-miR-5580-3p
